Organism: Homo sapiens
Source: miEAA, GO Annotations indirect mature

microRNAs (190):
hsa-miR-5007-3p, hsa-miR-212-3p, hsa-miR-663a, hsa-miR-548aa, hsa-miR-423-5p, hsa-miR-636, hsa-miR-3187-3p, hsa-miR-373-3p, hsa-miR-4643, hsa-miR-302c-3p, hsa-miR-141-3p, hsa-miR-92a-1-5p, hsa-miR-328-3p, hsa-miR-497-3p, hsa-miR-1258, hsa-miR-4489, hsa-miR-3909, hsa-miR-4433b-3p, hsa-miR-132-3p, hsa-miR-548t-3p, hsa-miR-8084, hsa-miR-17-3p, hsa-miR-215-5p, hsa-miR-6883-5p, hsa-miR-590-5p,
hsa-miR-4529-5p, hsa-miR-5196-5p, hsa-miR-6780b-5p, hsa-miR-185-3p, hsa-miR-3151-5p, hsa-miR-190a-3p, hsa-miR-4668-5p, hsa-miR-99a-5p, hsa-miR-20a-5p, hsa-miR-6887-5p, hsa-miR-548t-5p, hsa-miR-93-5p, hsa-miR-3934-5p, hsa-miR-6787-5p, hsa-miR-3919, hsa-miR-23a-3p, hsa-miR-3152-3p, hsa-miR-302b-3p, hsa-miR-526b-3p, hsa-miR-4318, hsa-miR-6505-5p, hsa-miR-6825-5p, hsa-miR-494-3p, hsa-miR-1277-5p, hsa-miR-106b-5p,
hsa-miR-4481, hsa-miR-4533, hsa-miR-4492, hsa-miR-548j-3p, hsa-miR-6784-5p, hsa-miR-548x-3p, hsa-miR-30d-5p, hsa-miR-1323, hsa-miR-3180-3p, hsa-miR-760, hsa-miR-7153-3p, hsa-miR-4789-3p, hsa-miR-4756-3p, hsa-miR-653-3p, hsa-miR-8058, hsa-miR-92a-3p, hsa-miR-17-5p, hsa-miR-548ap-3p, hsa-miR-4740-5p, hsa-miR-520e-3p, hsa-miR-548am-3p, hsa-miR-186-5p, hsa-miR-450b-3p, hsa-miR-193a-3p, hsa-miR-6785-5p,
hsa-miR-149-5p, hsa-miR-23b-3p, hsa-miR-335-5p, hsa-miR-892a, hsa-miR-6851-3p, hsa-miR-1288-3p, hsa-miR-3614-5p, hsa-miR-26a-5p, hsa-miR-6728-5p, hsa-miR-223-3p, hsa-miR-4271, hsa-miR-548m, hsa-miR-1272, hsa-miR-5001-5p, hsa-miR-5009-5p, hsa-miR-4283, hsa-miR-7844-5p, hsa-miR-5089-5p, hsa-miR-5680, hsa-miR-3185, hsa-miR-548ae-3p, hsa-miR-26b-5p, hsa-miR-520c-3p, hsa-miR-3169, hsa-miR-6852-3p,
hsa-miR-1264, hsa-miR-4726-3p, hsa-miR-520a-3p, hsa-miR-4433a-3p, hsa-miR-519b-3p, hsa-miR-5011-5p, hsa-miR-193b-3p, hsa-miR-7156-3p, hsa-miR-4725-3p, hsa-miR-519d-3p, hsa-miR-214-3p, hsa-miR-6777-5p, hsa-miR-6074, hsa-miR-520d-3p, hsa-miR-30b-5p, hsa-miR-1296-3p, hsa-miR-548ah-3p, hsa-miR-1178-5p, hsa-miR-6775-3p, hsa-miR-30a-5p, hsa-miR-3190-5p, hsa-miR-6795-5p, hsa-miR-520f-3p, hsa-miR-762, hsa-miR-4728-5p,
hsa-miR-6816-5p, hsa-miR-149-3p, hsa-miR-1208, hsa-miR-4789-5p, hsa-miR-21-5p, hsa-miR-106a-5p, hsa-miR-8072, hsa-miR-539-5p, hsa-miR-4659a-3p, hsa-miR-30c-5p, hsa-miR-548aj-3p, hsa-miR-100-5p, hsa-miR-221-3p, hsa-miR-519a-3p, hsa-miR-130b-3p, hsa-miR-4747-5p, hsa-miR-548az-5p, hsa-miR-3184-5p, hsa-miR-675-5p, hsa-miR-1291, hsa-miR-302d-3p, hsa-miR-4325, hsa-miR-372-3p, hsa-miR-4659b-3p, hsa-miR-1182,
hsa-miR-3184-3p, hsa-miR-3180, hsa-miR-20b-5p, hsa-miR-302e, hsa-miR-1269b, hsa-miR-4693-5p, hsa-miR-499a-3p, hsa-miR-30e-5p, hsa-miR-4768-3p, hsa-miR-6889-5p, hsa-miR-664a-3p, hsa-miR-4467, hsa-miR-6847-3p, hsa-miR-1908-5p, hsa-miR-6857-3p, hsa-miR-302a-3p, hsa-miR-3662, hsa-miR-4778-3p, hsa-miR-1269a, hsa-let-7a-5p, hsa-miR-625-5p, hsa-miR-4498, hsa-miR-548aq-3p, hsa-miR-769-3p, hsa-miR-548o-3p,
hsa-miR-4745-5p, hsa-miR-551b-5p, hsa-miR-135b-5p, hsa-miR-192-5p, hsa-miR-3196, hsa-miR-3960, hsa-let-7b-5p, hsa-miR-520b-3p, hsa-miR-466, hsa-let-7c-5p, hsa-miR-4515, hsa-miR-519c-3p, hsa-miR-1-3p, hsa-miR-4529-3p, hsa-miR-6513-5p

microRNA set: cell morphogenesis involved in neuron differentiation (GO:0048667)
